Organism: Danio rerio
Source: Alliance of Genome Resources disease annotations
Evidence codes: IEA electronic annotation

Associated genes (1):
- tgfbi (transforming growth factor, beta-induced): implicated via orthology, IEA based on TGFBI (Hsa)

Further genes annotated to more specific terms (5):
- ttr (transthyretin (prealbumin, amyloidosis type I))
- epcam (epithelial cell adhesion molecule)
- gsna (gelsolin a)
- clu (clusterin)
- gsnb (gelsolin b)

Disease: Familial Amyloid Polyneuropathies
Inherited disorders of the peripheral nervous system associated with the deposition of AMYLOID in nerve tissue. The different clinical types based on symptoms correspond to the presence of a variety of mutations in several different proteins including transthyretin (PREALBUMIN); APOLIPOPROTEIN A-I; and GELSOLIN.
Identifier: DOID:9001512
Synonyms: Amyloid Neuropathy Type 1; Appalachian Type Familial Amyloid Polyneuropathy; British Type Amyloid Polyneuropathy; familial amyloid neuropathies; Familial Amyloid Neuropathy, Andrade Type; Familial Amyloid Polyneuropathies
Parent terms: is a Nervous System Heredodegenerative Disorders; is a Familial Amyloidosis; is a Amyloid Neuropathies
Child terms with annotated genes: hereditary systemic amyloidosis 1 (1); lattice corneal dystrophy (4)
